Organism: Homo sapiens
Source: MSigDB 2026.2.Hs, GO biological process

Members (9):
- CUL5 (cullin 5)
- DAB1 (DAB adaptor protein 1)
- FYN (FYN proto-oncogene, Src family tyrosine kinase)
- LRP8 (LDL receptor related protein 8)
- PAFAH1B1 (platelet activating factor acetylhydrolase 1b regulatory subunit 1)
- RELN (reelin)
- RNF7 (ring finger protein 7)
- STAT5A (signal transducer and activator of transcription 5A)
- VLDLR (very low density lipoprotein receptor)

Set: GOBP_REELIN_MEDIATED_SIGNALING_PATHWAY
reelin-mediated signaling pathway
Exact source: GO:0038026
